Organism: Homo sapiens
Source: PANTHER Pathway, Enrichment Map gene sets

Genes (42):
- CHRM1 (cholinergic receptor muscarinic 1)
- CHRM3 (cholinergic receptor muscarinic 3)
- GNA11 (G protein subunit alpha 11)
- GNA14 (G protein subunit alpha 14)
- GNAQ (G protein subunit alpha q)
- GNB1 (G protein subunit beta 1)
- GNB2 (G protein subunit beta 2)
- GNB3 (G protein subunit beta 3)
- GNB4 (G protein subunit beta 4)
- GNB5 (G protein subunit beta 5)
- GNG10 (G protein subunit gamma 10)
- GNG11 (G protein subunit gamma 11)
- GNG3 (G protein subunit gamma 3)
- GNG4 (G protein subunit gamma 4)
- GNG5 (G protein subunit gamma 5)
- GNG7 (G protein subunit gamma 7)
- GNG8 (G protein subunit gamma 8)
- GNGT2 (G protein subunit gamma transducin 2)
- GRIN1 (glutamate ionotropic receptor NMDA type subunit 1)
- GRIN2A (glutamate ionotropic receptor NMDA type subunit 2A)
- GRIN2B (glutamate ionotropic receptor NMDA type subunit 2B)
- GRIN2C (glutamate ionotropic receptor NMDA type subunit 2C)
- GRIN2D (glutamate ionotropic receptor NMDA type subunit 2D)
- GRIN3A (glutamate ionotropic receptor NMDA type subunit 3A)
- ITPR1 (inositol 1,4,5-trisphosphate receptor type 1)
- ITPR2 (inositol 1,4,5-trisphosphate receptor type 2)
- ITPR3 (inositol 1,4,5-trisphosphate receptor type 3)
- PKN1 (protein kinase N1)
- PKN2 (protein kinase N2)
- PKN3 (protein kinase N3)
- PLCB4 (phospholipase C beta 4)
- PRKCA (protein kinase C alpha)
- PRKCB (protein kinase C beta)
- PRKCD (protein kinase C delta)
- PRKCE (protein kinase C epsilon)
- PRKCG (protein kinase C gamma)
- PRKCH (protein kinase C eta)
- PRKCI (protein kinase C iota)
- PRKCQ (protein kinase C theta)
- PRKCZ (protein kinase C zeta)
- SLC18A3 (solute carrier family 18 member A3)
- SLC5A7 (solute carrier family 5 member 7)

Pathway: Muscarinic acetylcholine receptor 1 and 3 signaling pathway
Identifier: P00042
